Organism: Gallus gallus
Source: Gene Ontology annotations
Aspect: biological process
Evidence codes: IBA biological aspect of ancestor; IEA electronic annotation

Genes annotated directly (4):
- WDR90 (WD repeat domain 90): involved in, IEA
- C2CD3: involved in, IBA; IEA
- CENPJ (centromere protein J): involved in, IBA; IEA
- TCP10 (t-complex 10): involved in, IBA

GO term: centriole elongation
The centrosome organization process by which a centriole increases in length as part of the process of replication.
Identifier: GO:0061511
Parent terms: is a cell cycle process; part of centriole replication
